Organism: Mus musculus
Source: DIANA-TarBase v9

Targets supported by HITS-CLIP (104):
- Abcd3 (ATP-binding cassette, sub-family D member 3)
- Aco1 (aconitase 1)
- Acvr2a (activin receptor IIA)
- Alcam (activated leukocyte cell adhesion molecule)
- Aldh1a1 (aldehyde dehydrogenase family 1, subfamily A1)
- Aldh1a7 (aldehyde dehydrogenase family 1, subfamily A7)
- Angptl3 (angiopoietin-like 3)
- Ankrd17 (ankyrin repeat domain 17)
- Ankrd28 (ankyrin repeat domain 28)
- Aox3 (aldehyde oxidase 3)
- Atp11c (ATPase, class VI, type 11C)
- Atp1b1 (ATPase, Na+/K+ transporting, beta 1 polypeptide)
- Atp6v0d1 (ATPase, H+ transporting, lysosomal V0 subunit D1)
- Blcap (bladder cancer associated protein)
- Capza2 (capping actin protein of muscle Z-line subunit alpha 2)
- Cat (catalase)
- Chd1 (chromodomain helicase DNA binding protein 1)
- Clptm1l (CLPTM1-like)
- Cnnm4 (cyclin M4)
- Cox5a (cytochrome c oxidase subunit 5A)
- Cps1 (carbamoyl-phosphate synthetase 1)
- Ctss (cathepsin S)
- Dbt (dihydrolipoamide branched chain transacylase E2)
- Dnaja1 (DnaJ heat shock protein family (Hsp40) member A1)
- Dse (dermatan sulfate epimerase)
- Fah (fumarylacetoacetate hydrolase)
- Fbxo28 (F-box protein 28)
- Fdft1 (farnesyl diphosphate farnesyl transferase 1)
- Flnb (filamin, beta)
- Frmd4b (FERM domain containing 4B)
- Gabarapl1 (GABA type A receptor associated protein like 1)
- Gnb1 (guanine nucleotide binding protein (G protein), beta 1)
- Gnb2 (guanine nucleotide binding protein (G protein), beta 2)
- Gprc5c (G protein-coupled receptor, family C, group 5, member C)
- Hibadh (3-hydroxyisobutyrate dehydrogenase)
- Hmgcs1 (3-hydroxy-3-methylglutaryl-Coenzyme A synthase 1)
- Hnrnpul1 (heterogeneous nuclear ribonucleoprotein U-like 1)
- Hrg (histidine-rich glycoprotein)
- Hsd3b7 (hydroxy-delta-5-steroid dehydrogenase, 3 beta- and steroid delta-isomerase 7)
- Hsp90b1 (heat shock protein 90, beta (Grp94), member 1)
- Hspa4 (heat shock protein family A (Hsp70) member 4)
- Hspa5 (heat shock protein family A (Hsp70) member 5)
- Iars1 (isoleucyl-tRNA synthetase 1)
- Impa1 (inositol (myo)-1(or 4)-monophosphatase 1)
- Ipo5 (importin 5)
- Iqgap2 (IQ motif containing GTPase activating protein 2)
- Itfg2 (integrin alpha FG-GAP repeat containing 2)
- Klf9 (Kruppel-like transcription factor 9)
- Lap3 (leucine aminopeptidase 3)
- Mal2 (mal, T cell differentiation protein 2)
- Mdh1 (malate dehydrogenase 1, NAD (soluble))
- Med8 (mediator complex subunit 8)
- Mib1 (MIB E3 ubiquitin protein ligase 1)
- Msl2 (MSL complex subunit 2)
- Mtdh (metadherin)
- Mtpn (myotrophin)
- Myo1c (myosin IC)
- Nedd4 (neural precursor cell expressed, developmentally down-regulated 4)
- Npc1 (NPC intracellular cholesterol transporter 1)
- Osbpl9 (oxysterol binding protein-like 9)
- Otud4 (OTU domain containing 4)
- P2ry10b (purinergic receptor P2Y, G-protein coupled 10B)
- Pafah2 (platelet-activating factor acetylhydrolase 2)
- Pcx (pyruvate carboxylase)
- Peli2 (pellino 2)
- Phka2 (phosphorylase kinase alpha 2)
- Phldb2 (pleckstrin homology like domain, family B, member 2)
- Plekhm2 (pleckstrin homology and RUN domain containing M2)
- Polr2a (polymerase (RNA) II (DNA directed) polypeptide A)
- Ppm1d (protein phosphatase 1D magnesium-dependent, delta isoform)
- Ppp1cb (protein phosphatase 1 catalytic subunit beta)
- Prox1 (prospero homeobox 1)
- Psmd6 (proteasome (prosome, macropain) 26S subunit, non-ATPase, 6)
- Ptbp3 (polypyrimidine tract binding protein 3)
- Rab35 (RAB35, member RAS oncogene family)
- Raf1 (Raf1 proto-oncogene, serine/threonine kinase)
- Ranbp9 (RAN binding protein 9)
- Sar1a (secretion associated Ras related GTPase 1A)
- Scd1 (stearoyl-Coenzyme A desaturase 1)
- Slc12a2 (solute carrier family 12, member 2)
- Slc12a4 (solute carrier family 12, member 4)
- Slc25a23 (solute carrier family 25 (mitochondrial carrier; phosphate carrier), member 23)
- Slc40a1 (solute carrier family 40 (iron-regulated transporter), member 1)
- Slc66a2 (solute carrier family 66 member 2)
- Slco1a1 (solute carrier organic anion transporter family, member 1a1)
- Smoc1 (SPARC related modular calcium binding 1)
- Snd1 (staphylococcal nuclease and tudor domain containing 1)
- Spart (spartin)
- Ssr3 (signal sequence receptor, gamma)
- Stt3b (STT3, subunit of the oligosaccharyltransferase complex, homolog B (S. cerevisiae))
- Tmem9 (transmembrane protein 9)
- Tnrc6b (trinucleotide repeat containing 6b)
- Tomm70a (translocase of outer mitochondrial membrane 70A)
- Trp53inp2 (transformation related protein 53 inducible nuclear protein 2)
- Ubfd1 (ubiquitin family domain containing 1)
- Ubox5 (U box domain containing 5)
- Ubqln1 (ubiquilin 1)
- Ugt2b5 (UDP glucuronosyltransferase 2 family, polypeptide B5)
- Usp9x (ubiquitin specific peptidase 9, X chromosome)
- Uty (ubiquitously transcribed tetratricopeptide repeat containing, Y-linked)
- Vasp (vasodilator-stimulated phosphoprotein)
- Vdac2 (voltage-dependent anion channel 2)
- Ythdf2 (YTH N6-methyladenosine RNA binding protein 2)
- Zfp871 (zinc finger protein 871)

Targets supported by Luciferase Reporter Assay (1):
- Zeb2 (zinc finger E-box binding homeobox 2)

microRNA: mmu-miR-215-5p
